# (5Z,8Z,12E)-14,15-Epoxy-11-hydroxyeicosa-5,8,12-trienoic acid (HMDB04693)

Organism: Homo sapiens
Source: Enrichr library HMDB Metabolites
Set type: enzymes and proteins linked to a metabolite
Resource: http://www.hmdb.ca/downloads

Genes (23):
CYP19A1 CYP1A1 CYP1A2 CYP1B1 CYP2A13 CYP2A6 CYP2A7 CYP2B6 CYP2C19 CYP2C8 CYP2C9 CYP2D6 CYP2E1 CYP2F1 CYP2J2 CYP2S1 CYP3A4 CYP3A43 CYP3A5 CYP3A7 CYP4B1 CYP4X1 CYP4Z1
